STT3 oligosaccharyltransferase catalytic subunits (STT3)
Homo sapiens, HGNC gene groups

Identifier: HGNC group 444
Parent terms: subgroup of Glycosyltransferases

Members (2):
- STT3A (STT3 oligosaccharyltransferase complex catalytic subunit A)
- STT3B (STT3 oligosaccharyltransferase complex catalytic subunit B)
